Organism: Rattus norvegicus
Source: miEAA, miRTarBase mature

microRNAs (1):
- rno-miR-214-3p

microRNA set: Fgfr1
